# mmu-miR-148a-3p

Organism: Mus musculus
Source: RegNetwork

Targets (642):
2310061I04Rik, 2410004B18Rik, 2510039O18Rik, Abca1, Abcb7, Abcd3, Abcf2, Abl2, Abtb3, Acsl4, Acsm5, Acvr1, Acyp2, Adam10, Adam22, Adamts15, Adamts18, Adamts5, Adcy2, Aff1, Agbl2, Ager, Agfg1, Ago1, Ago4,
Ahdc1, AI118078, AI987944, Ajuba, Ak2, Akap1, Alyref, Ank2, Ankrd29, Ankrd52, Ap4e1, Apbb1, Apbb3, Aqp4, Arap2, Arfgef1, Arfip1, Arhgap20, Arhgap21, Arhgef12, Arhgef17, Ark2n, Arl6ip1, Arl8b, Arpp19,
Arrdc3, Asb3, Asph, Atg101, Atg14, Atp11a, Atp2a2, Atp7a, Atp8a1, Atxn1, Atxn1l, B230219D22Rik, B3galnt1, B4galt2, B4galt5, B930095G15Rik, Bach2, Bag3, Bahcc1, Barhl2, Baz1a, Baz2a, Baz2b, Bbc3, BC003266,
BC003331, BC030336, BC048403, Bcap29, Bcl11a, Bcl2l11, Bcl7a, Bcl7b, Bean1, Bex2, Bola3, Brpf1, Brwd3, Btaf1, Btbd10, Btbd3, C130073F10Rik, C1galt1, C77370, Cadm1, Camk2a, Cand1, Canx, Casr, Cblb,
Ccdc167, Ccdc71, Ccdc85a, Cckbr, Ccna2, Cdc14a, Cdc25b, Cdh20, Cdh7, Cdk13, Cdk19, Cdk5r1, Cdk8, Cds1, Cebpe, Celf1, Cep350, Chchd4, Chd1, Chd9, Chuk, Clock, Cluh, Cnn1, Cnot4,
Cnr1, Cntn4, Col2a1, Col4a1, Cpd, Cplx3, Crisp4, Cry1, Cs, Csf1, Csnk2a1, Csrnp2, Ctnnd2, Cttnbp2nl, Cul5, Cxcl9, Cxxc4, Cyb5r4, Cyp46a1, Cyth3, D5Ertd579e, Dazap2, Dcp1a, Dcp2, Ddx6,
Dedd, Dennd4c, Dexi, Dgcr8, Dguok, Dhx35, Dicer1, Disp2, Dlc1, Dmrta2, Dmxl1, Dnajc2, Dner, Dnmt1, Doc2b, Dock6, Dpp3, Dpp4, Dst, Dtna, Dynll2, Dyrk1a, Dyrk1b, E2f3, E2f7,
Ebag9, Edn1, Efnb2, Egr2, Eif4e, Elapor2, Elavl2, Elavl4, Elf5, Eml2, Eml6, Emx2, Enpp2, Eogt, Ep300, Epha7, Epn2, Eps15, Erlin1, Errfi1, Esco1, Esrrg, Eva1c, Exoc5, Faf1,
Fam220a, Fam241a, Fam43a, Fbn1, Fbxl19, Fbxo11, Fbxo28, Fbxo33, Fchsd1, Fez2, Fggy, Fign, Fkbp9, Flrt3, Fmr1, Fnbp1l, Fosb, Foxk2, Fubp1, Gabrg2, Gadd45a, Gap43, Gas2l3, Gdf6, Gjd2,
Gli3, Glrx5, Gm14340, Gmfb, Gnai1, Gnpat, Gnpnat1, Gpatch8, Gpc4, Gpcpd1, Gpm6a, Gprc5b, Gskip, Has3, Hbs1l, Hdgfl3, Hecw2, Hepacam2, Herc4, Hhex, Hivep1, Hlf, Hmgb3, Hoxa5, Hprt1,
Hs3st1, Hsd17b12, Hsd3b5, Hsp90b1, Il10rb, Il6st, Ing2, Inhbb, Ino80, Intu, Invs, Itga11, Itga5, Itga9, Itgb6, Itpk1, Itsn2, Jade1, Jade2, Jarid2, Jph3, Kansl1, Kbtbd2, Kcna1, Kcnj8,
Kcns2, Kdm2b, Kdm6b, Kdm7a, Klc2, Klf4, Klf6, Klhl18, Kmt2a, Kpnb1, Lbr, Lce1m, Ldha, Lgalsl, Limd2, Lin28a, Lmtk2, Lratd2, Lrch1, Lrp2, Lrp4, Lrp8, Lrrc41, Lrrtm4, Lsamp,
Ltbp1, Lypd3, Lzts3, Macir, Maf, Maf1, Mafb, Magi1, Map3k9, Mapk1, Matn2, Mdfic, Mecp2, Med1, Med12l, Megf11, Meox2, Met, Mex3c, Mfsd2a, Mgat4a, Mgst3, Micall1, Mier1, Mindy1,
Mitf, Mlec, Mllt10, Mllt6, Mmd, Mmp15, Mms22l, Mnt, Mob1b, Moxd1, Mpp2, Mras, Ms4a4b, Msi2, Mtcl1, Mtf1, Mtmr10, Mtmr12, Mtmr14, Mtss2, Myl12b, Myo1f, Myo5a, Myo9a, Myom2,
Myrip, Naa15, Nat14, Nat8l, Nbea, Ncam1, Nceh1, Ncor1, Ndfip1, Ndp, Ndufs4, Neurl4, Nfat5, Nfya, Nlk, Nlrp14, Nme7, Nog, Nol4, Nol4l, Nova1, Npepl1, Nppc, Nptn, Nptx1,
Nr2c2ap, Nrarp, Nras, Nrip3, Nsd1, Nsd2, Ntrk2, Nudt7, Nwd1, Oas1c, Ormdl1, Osbpl11, Ott, Otud4, Otx1, Oxsr1, Palmd, Pappa, Paqr9, Patl1, Pbxip1, Pcnx3, Pde4dip, Pde8b, Pdia3,
Pdk4, Pdzd11, Pea15a, Pfdn5, Pgm2l1, Phactr2, Phaf1, Phc3, Phf20, Phf3, Phip, Pi4k2a, Picalm, Pik3r3, Pkp3, Plaa, Plekhh1, Plppr5, Plxnb1, Pnpla6, Pou4f2, Ppp1cb, Ppp1r10, Ppp1r9a, Ppp1r9b,
Ppp3ca, Ppp6r1, Pramel17, Prepl, Prickle2, Prkaa1, Prkag2, Prpf38b, Prr5l, Pten, Ptgr3, Ptpn1, Ptpn14, Ptpn2, Ptprd, Pwwp2a, Pwwp3b, Qki, Rab11fip4, Rab12, Rab14, Rab34, Ralbp1, Rassf8, Rbbp6,
Rbfox2, Rbm24, Rc3h2, Rcan3, Rcc2, Reg3g, Relch, Rfx7, Rgma, Rgs14, Rictor, Rlim, Rmnd5a, Rnase2a, Rnf38, Rnf44, Rnpepl1, Robo1, Robo2, Rock1, Rorb, Rps6ka5, Rsbn1l, Rspo1, Rspry1,
Rtca, Rtn3, Rtn4, Runx1t1, Rybp, S1pr1, Samtor, Sapcd1, Sbno1, Scaf11, Scn8a, Sel1l3, Sema5b, Sephs2, Serpine1, Sgcb, Sgms1, Sh3tc2, Sik1, Sirt7, Skida1, Skp1, Slc16a6, Slc17a1, Slc24a3,
Slc25a44, Slc25a53, Slc2a1, Slc34a2, Slc35f3, Slc7a11, Slf2, Smad5, Smarcd1, Sms, Snap91, Snn, Snph, Snx2, Snx27, Snx7, Sos1, Sos2, Sox11, Sox5, Spats1, Speer4a1, Speer4d, Spr, Spty2d1,
Srsf11, Ssr1, St18, St6galnac5, St8sia3, Stag2, Stam, Stard13, Stk38l, Stox2, Stradb, Stx3, Stx7, Stxbp5, Sulf1, Sun2, Svbp, Syde1, Syncrip, Syngr3, Synj1, Syt1, Syt4, Szrd1, Taf4,
Tbl1xr1, Tcf4, Tcp11l1, Tead1, Tex24, Tfip11, Tfrc, Tgfbr1, Tgif2, Tgoln1, Tigd2, Tmem178, Tmem50b, Tmem54, Tmem63b, Tmem9b, Tmod1, Tmpo, Tmsb10, Tmsb4x, Tnfrsf1b, Tnpo1, Tnpo3, Tnrc6a, Tnrc6b,
Tnrc6c, Tomm70a, Trak1, Trak2, Trp53inp1, Trps1, Tspoap1, Ttc28, Ttn, Tuft1, Txndc12, Txnip, Ubap2l, Ube2d1, Ube2d3, Ube2w, Ube4b, Ubr1, Ubr7, Ucp3, Ugcg, Ulk3, Usf1, Usp3, Usp32,
Usp33, Usp47, Usp48, Usp8, Uts2b, Vamp5, Vcf1, Vps33a, Wasl, Wdr82, Wnt1, Wnt10b, Wnt16, Wrn, Wwp1, Xirp2, Xpo4, Xrcc4, Ylpm1, Ypel3, Ythdc2, Ywhab, Zbed4, Zbtb14, Zbtb18,
Zbtb33, Zbtb44, Zbtb8a, Zcchc2, Zdhhc17, Zfhx3, Zfp110, Zfp618, Zfp704, Zfp784, Zfpm2, Zfr, Zfyve26, Zic3, Zmym2, Znrf1, Zzz3
